Organism: Homo sapiens
Source: Harmonizome dataset GO Biological Process Annotations 2023
Set type: biological process
Association: gene-biological process associations from curated gene annotations
Measurement: association by literature curation

Genes (16):
- ACHE (acetylcholinesterase (Yt blood group))
- ADIPOQ (adiponectin, C1Q and collagen domain containing)
- ARF1 (ARF GTPase 1)
- ATAD1 (ATPase family AAA domain containing 1)
- DRD2 (dopamine receptor D2)
- DRD3 (dopamine receptor D3)
- GRIK3 (glutamate ionotropic receptor kainate type subunit 3)
- HCN1 (hyperpolarization activated cyclic nucleotide gated potassium channel 1)
- IL1B (interleukin 1 beta)
- PICK1 (protein interacting with PRKCA 1)
- PLK2 (polo like kinase 2)
- PRRT1 (proline rich transmembrane protein 1)
- SHANK2 (SH3 and multiple ankyrin repeat domains 2)
- SLC24A1 (solute carrier family 24 member 1)
- SLC24A2 (solute carrier family 24 member 2)
- STXBP1 (syntaxin binding protein 1)

Gene set: negative regulation of synaptic transmission
Any process that stops, prevents, or reduces the frequency, rate or extent of synaptic transmission, the process of communication from a neuron to a target (neuron, muscle, or secretory cell) across a synapse. (Gene Ontology, GO_0050805)
Link: http://amigo.geneontology.org/amigo/term/GO_0050805
